GO term: thymidine phosphorylase activity
Species: Gallus gallus
Database: Gene Ontology annotations
Description: Catalysis of the reaction: thymidine + phosphate = thymine + 2-deoxy-D-ribose 1-phosphate.
Identifier: GO:0009032
Parent terms: is a pyrimidine-nucleoside phosphorylase activity
Aspect: molecular function
Evidence codes: IBA biological aspect of ancestor; IEA electronic annotation

Genes annotated directly (3):
- LOC121109235 (thymidine phosphorylase): enables, IBA; IEA
- UPP1 (uridine phosphorylase 1): enables, IEA
- UPP2 (uridine phosphorylase 2): enables, IEA
